spliceosomal snRNP assembly
Homo sapiens, miEAA, miRPathDB GO Biological process mature

microRNAs (2):
hsa-miR-484 hsa-miR-6856-3p
